# negative regulation of cyclic-nucleotide phosphodiesterase activity (GO:0051344)

Organism: Mus musculus
Source: miEAA, GO Annotations indirect mature

microRNAs (16):
- mmu-miR-466k
- mmu-miR-466d-5p
- mmu-miR-17-5p
- mmu-miR-466q
- mmu-miR-466a-5p
- mmu-miR-466n-3p
- mmu-miR-501-3p
- mmu-miR-466l-5p
- mmu-miR-466o-3p
- mmu-miR-1187
- mmu-miR-466p-5p
- mmu-miR-466m-3p
- mmu-miR-466i-5p
- mmu-miR-466e-5p
- mmu-miR-20a-5p
- mmu-miR-500-3p
